Organism: Homo sapiens
Source: miEAA, miRPathDB GO Biological process mature

microRNAs (6):
- hsa-miR-133b
- hsa-miR-138-5p
- hsa-miR-141-3p
- hsa-miR-200a-3p
- hsa-miR-204-5p
- hsa-miR-34a-3p

microRNA set: brown fat cell differentiation
